Organism: Homo sapiens
Source: Harmonizome dataset CCLE Cell Line Gene CNV Profiles
Set type: cell line
Association: gene-cell line associations by copy number variation of gene across cell lines
Measurement: copy number variation by microarray

High copy number (329):
PAK3, RFC4, EIF4A2, MYBBP1A, GGT6, SPNS2, TANC1, LOC649330, HNRNPCL1, ACTR3BP5, LINC00999, LOC100287846, SEPTIN7P9, NRP1, GJD4, STX8, HSD17B7P2, ZNF33A, ZNF438, ITGB1, ZNF37A, PRAMEF2, LYZL2, MAP3K8, MTPAP,
JCAD, LOC100129055, LINC00838, MIR604, FZD8, MIR4683, KIF5B, ZNF33BP1, ZNF248, MTRNR2L7, ZNF25, ARHGAP12, PTCHD3P1, LYZL1, MIR938, ZEB1-AS1, IGSF6, METTL9, CREM, PARD3, CUL2, WAC, WAC-AS1, LINC00837, BAMBI,
MPP7, EPC1, ZEB1, SBF1P1, EBPL, KPNA3, RCBTB1, ARL11, OTOA, SPIDR, SETDB2, CAB39L, MLNR, CDADC1, PHF11, FNDC3A, CTAGE10P, TPTE2P3, XKR4, CCDC70, TMEM272, DHRS12, WDFY2, MIR4703, RNU6-64P,
ST13P4, MIR5007, SPRYD7, MIR3613, KCNRG, TRIM13, MIR1297, DLEU1, MIR16-1, MIR15A, LINC00558, SUGT1, CNMD, OLFM4, DLEU7, DLEU7-AS1, RNASEH2B-AS1, VPS36, CKAP2, THSD1, MIR759, PCDH8, FAM124A, UTP14C, ALG11,
ZSWIM8-AS1, ZSWIM8, NDST2, HNRNPA1L2, SERPINE3, MIR5693, SVIL, NUDT15, SUCLA2, ITM2B, RB1-DT, CAMK2G, ATP7B, MRPS31P5, RNASEH2B, DLEU2, INTS6, RNU6-71P, GUCY1B2, MED4-AS1, MED4, NEK3, NEK5, LINC00462, RCBTB2,
SEBOX, VMA12, MIR4723, VTN, MIR548AA2, MIR548D2, FEZF2, PTPRG-AS1, CYSLTR2, PRR20D, PRR20B, PRR20C, PRR20A, PRR20E, LPAR6, SERINC2, ANKRD30A, MTRNR2L1, TNFAIP1, SARM1, POLDIP2, CEP15, FLJ36000, ERG, FABP3,
LINC00698, WBP4, SNTN, C3orf49, THOC7, SUGT1P3, MTRF1, MIR5006, OR7E37P, NAA16, RGCC, VWA8-AS1, KBTBD7, VWA8, AKAP11, TNFSF11, ZNF397, ZSCAN30, ZNF24, ZNF271P, ZNF396, LINC00550, ATXN7, KBTBD6, PRICKLE2-AS3,
ELAC2, ATXN8OS, CCNY, CFHR1, SYNPR-AS1, LINC00670, MYOCD, MIR320D1, ERICH6B, PSMD6-AS2, PCDH17, SIAH3, CBY2, ELF1, LINC00563, LCP1, ADAMTS9, RUBCNL, RNU6-66P, EXOSC8, ALG5, PCDH9-AS2, FAM216B, ARHGAP44, CPB2-AS1,
CPB2, PCDH9-AS3, LACC1, CCDC122, PRICKLE2-AS2, PRICKLE2-AS1, LINC00994, PCDH20, MIR621, TPT1, SNORA31, SLC25A15, CSNK1A1L, MRPS31, KCTD4, SLC25A30, SUPT20H, LINC00330, HTR2A, TPT1-AS1, RHD, LINC00348, PSMD6, COG3, DGKH,
DIAPH3-AS1, DIAPH3-AS2, DIAPH3, POSTN, RFXAP, ZC3H13, TRPC4, LINC00366, TDRD3, MIR3169, PRICKLE2, GTF2F2, RB1, NRAD1, TPTE2P5, GPALPP1, NHLRC3, SMIM2-IT1, NUFIP1, LINC00571, UFM1, ADAMTS9-AS2, ENOX1, LINC00547, ESD,
TSC22D1-AS1, CCNA1, MAGI1-AS1, FAM27E5, SERTM1, MIR3665, ACOD1, FOXO1, BTF3P11, SMAD9, LHFPL6, KLHL1, SCEL, KCNJ6, SERP2, PROSER1, LINC00446, TSC22D1, SOHLH2, LINC00598, SPART-AS1, SPART, DCLK1, LINC00548, STOML3,
LINC00332, LINC00331, UCHL3, SLAIN1, FBXL3, CLN5, KCTD12, MIR4305, COG6, LINC00347, LINC00381, EPSTI1, SLITRK1, CTAGE11P, POU4F1, MYCBP2-AS1, MYCBP2, FREM2, EDNRB, LMO7DN, OBI1, NDFIP2-AS1, RBM26-AS1, KBTBD8, CCDC7,
MIR4272, RBM26, MZT1, LMO7, KCNJ15, LRIG1, DSCR10, NDFIP2, DSCR4, TBC1D4, LINC00333, BORA, DIS3, DACH1, CCDC169-SOHLH2, CCDC169, SLC25A26, USP14, THOC1, OBI1-AS1, MAGI1, DSCR8, SUCLG2, COMMD6, OR7E156P,
SPRY2, ROCK1P1, KLF12, COLEC12

Low copy number (411):
LOC400655, C1QL3, OPALIN, CC2D2B, ENTPD1, BLNK, ACSM6, CYP2C8, NOC3L, PLCE1-AS1, CYP26C1, PIPSL, FRA10AC1, CYP26A1, TBC1D12, CCNJ, TNKS2, FGFBP3, NUDT9P1, PPP1R3C, CEP55, SLC35G1, MARK2P9, MARCHF5, HHEX,
LCOR, PCGF5, CPEB3, BTAF1, HECTD2, RPP30, FLJ37201, LINC00865, KIF20B, ANKRD1, IFIT5, FRAT1, FRAT2, C10orf62, ANKRD2, UBTD1, MORN4, PI4K2A, HOGA1, ARHGAP19, GOLGA7B, CRTAC1, MARVELD1, ARHGAP19-SLIT1, TCTN3,
SFRP5, ZFYVE27, P2RX5, TAX1BP3, EMC6, P2RX5-TAX1BP3, HASPIN, RLN1, CYP2C19, OR13C2, MMS19, ZDHHC16, EXOSC1, PGAM1, ZNF518A, SORBS1, MIR107, DNTT, EXOC6, MIR3157, LINC00502, HELLS, AMOT, PANK1, SLC16A12,
AVPI1, TM9SF3, SLIT1-AS1, KCNH7, CYP2C9, LGI1, ALDH18A1, ADAMTS18, OPN4, GLUD1, FAM25A, ATP2A3, P2RX1, CAMKK1, OR13C5, PDLIM1, HTR7, IFIT3, CYP2C18, IFIT2, IFIT1, GLT1D1, ACVRL1, IFIT1B, HECTD2-AS1,
MAGI3, SNORD69, NEK4, SNORD19, SPCS1, SNORD19B, ADIRF, MMRN2, SNCG, CTNS, FAM185A, PDE6C, MIR3688-1, MIR3688-2, FFAR4, MIR4679-2, RBP4, MIR4679-1, GNL3, GLT8D1, FAS, FAS-AS1, AGAP11, NCBP3, ST6GAL1,
ANKFY1, PTER, IDE, PIK3AP1, RRP12, NTAN1, NAF1, ANKRD22, LIPN, BMPR1A, EPB41L2, OCA2, DOK6, UBE2G1, DLGAP2, STAMBPL1, ERICH1, CH25H, KIF11, RAPGEF2, ANP32CP, MIR4678, MINPP1, MYOF, ACTA2,
TKTL2, TMA16, LIPM, LIPF, LIPJ, HNF1B, CYB5D2, LOC283194, TIAM1, PBRM1, LDB3, SPATA21, ZZEF1, FBN2, NPY5R, NPY1R, GK3, MSMO1, MIR578, FAM218A, TRIM61, TLL2, SLIT1, KLHL2, FAM245A,
APELA, TRIM60, TMEM192, RNLS, PLCE1, DUX4L4, HPF1, CBR4, SH3RF1, ANXA10, HSP90AA6P, NUTM2D, AADAT, DDX60, SHLD2, PAPSS2, TLL1, SPMIP2, ITGAE, DDX60L, LOC100506122, LOC400736, CPE, LIPA, MFAP3L,
NEK1, LIPK, ADAM29, HMGB2, SCRG1, SAP30, ZNF521, PRAMEF14, PRAMEF15, PRAMEF9, CLCN3, MIR4276, CEP44, FAM90A10, FAM90A7, LOC100272216, VCX, FAM167A, ATAD1, GTF2H2C_2, GTF2H2C, UQCC1, IMMP2L, GLRA3, FBXO8,
HPGD, KLLN, CFL1P1, SPAG11A, FRG2, PIK3C3, BICD1, GUSBP3, RPH3AL, HAND2-AS1, HAND2, SYNPR, ASB5, SPATA4, SYT4, DEFB4B, DEFB4A, MIR744, SPCS3, LOC100505817, SLC25A37, NOL4, GALNT7, PSTPIP2, SLC14A1,
CDH2, ASXL3, MIR4319, GRM7, EPG5, HAUS1, ZNF705B, PTEN, CDH19, SIGLEC15, WDR17, MIR548AV, VEGFC, ARK2N, ATP5F1A, HDHD2, MIR5011, DSEL, SPOCK3, CCDC178, RPL17, SNORD58C, SNORD58A, SNORD58B, MIR1539,
C18orf32, RPL17-C18orf32, ELOA3DP, ELOA3P, ELOA3BP, ELOA2, MIR4743, SMIM31, ENTPD1-AS1, C18orf63, TIMM21, FBXO15, CYB5A, IER3IP1, ACAA2, SCARNA17, AGA, MIR4744, ZBTB7C, KC6, SMAD7, ARK2C, C18orf54, STARD6, MIR3591,
MIR122, SNORA37, POLI, PSMG4, MC4R, MIR484, ZNF407-AS1, CNDP1, MPV17L, CNDP2, LIPG, PALLD, SERPINB2, HMSD, PMAIP1, FECH, NARS1, SERPINB13, SERPINB12, SERPINB7, VPS4B, KDSR, SERPINB3, SMIM21, FRG1,
ZCCHC2, DYNAP, TSHZ1, PTGR3, BOD1L2, ST8SIA3, NUTM2G, MARF1, DIPK1C, TXNL1, LOC400654, WWC2-AS2, CIBAR1P2, CDH20, LOC100131655, CCDC68, RAB27B, SHISA6, MARCHF1, ING2, LOC389247, SERPINB4, LOC100505474, LINC00908, ZNF532,
LMAN1, GRP, RAX, PIAS2, LOC100505549, SERPINB10, CEP20, CDH7, CLDN24, CLDN22, WWC2, CFAP53, CXXC1, MBD1, SERPINB5, TRAPPC11, RWDD4, CDKN2AIP, LINC-ROR, MAP2K4, CPLX4, SMAD2, CES1P1, GPM6A, ZNF236,
OACYLP, ST8SIA5, FSTL5, PDXDC1, ONECUT2, RIT2, MIR4320, ANKRD40, TMEM236, GALR1, MIR511, PHLPP1, SLC66A2, HSBP1L1, TXNL4A, MBD2, CASP3, SALL3, KATNAL2, TMX3, SERPINB8, RTTN, RELCH, LUC7L3, ZNF516,
MRC1, LINC01093, SLED1, TMEM92, SAMD14, PDK2, LOC339298, DLX3, DLX4, LOC728175, SEC11C

Set: OUMS23
cell line derived from large_intestine (Cancer Cell Line Encyclopedia)
